Human immunodeficiency virus Nucleocapsid p7 (HIV p7)
Therapeutic Target Database, clinical trial target

Gene: HIV p7
Synonyms: HIV NC
Function: Gag-Pol polyprotein: Mediates, with Gag polyprotein, the essential events in virion assembly, including binding the plasma membrane, making the protein-protein interactions necessary to create spherical particles, recruiting the viral Env proteins, and packaging the genomic RNA via direct interactions with the RNA packaging sequence (Psi). Gag-Pol polyprotein may regulate its own translation, by the binding genomic RNA in the 5'-UTR. At low concentration, the polyprotein would promote translation, whereas at high concentration, the polyprotein would encapsidate genomic RNA and then shut off translation.

Drugs by highest clinical status
Phase 2: HPH-116 (modulator)
